# Adrenal incidentaloma

Organism: Homo sapiens
Source: DisGeNET, all sources
Class: Neoplastic Process

Score below 0.1, mostly text-mined (13):
CCND1, NR3C1, LEP, ADIPOQ, ACE, GNB3, MC2R, NOS3, POMC, REN, TNF, TWIST1, SMUG1

UMLS: C2609247
